Organism: Homo sapiens
Source: CellMarker 2.0
Tissue: Intestine
Condition: normal

Marker genes (3):
- PRF1 (perforin 1): experiment (PMID 35192548)
- GNLY (granulysin): experiment (PMID 35192548)
- GZMH (granzyme H): experiment (PMID 35192548)

Cell type: Cytotoxic T cell 2, Intestine
Papers: Multiplexed single-cell analysis reveals prognostic and nonprognostic T cell types in human colorectal cancer. JCI insight 2022 (PMID 35192548)
